Factor: STAT5A (signal transducer and activator of transcription 5A) (part 1 of 7)
Species: Homo sapiens
Database: GTRD 20.06
Method: at least one ChIP-seq meta-cluster of the factor in the promoter, -1000 to +100 bp from the transcription start site

Bound genes (19956):
7SK A1BG A1BG-AS1 A2M A2M-AS1 A2ML1 AAAS AACS AAGAB AAK1 AAMDC AAMP AAR2 AARS1 AARS2 AASDH AASDHPPT AATBC ABAT ABCA1 ABCA10 ABCA11P ABCA13 ABCA17P ABCA2
ABCA3 ABCA5 ABCA6 ABCA7 ABCA8 ABCA9 ABCA9-AS1 ABCB10 ABCB11 ABCB4 ABCB6 ABCB8 ABCB9 ABCC1 ABCC11 ABCC13 ABCC3 ABCC4 ABCC5 ABCC8 ABCC9 ABCD3 ABCD4 ABCE1 ABCF1
ABCF2 ABCF3 ABCG1 ABCG2 ABCG4 ABHD1 ABHD11 ABHD12 ABHD12B ABHD13 ABHD14A-ACY1 ABHD14B ABHD15 ABHD16A ABHD17A ABHD17B ABHD17C ABHD18 ABHD2 ABHD3 ABHD4 ABHD5 ABHD6 ABI1 ABI2
ABI3 ABI3BP ABITRAM ABL1 ABLIM1 ABLIM3 ABR ABRAXAS1 ABRAXAS2 ABT1 ABTB1 ABTB2 ABTB3 AC001226.1 AC002091.1 AC002101.1 AC002128.1 AC002128.2 AC002310.2 AC002310.4 AC002347.1 AC002470.1 AC002480.4 AC002519.1 AC002550.1
AC002563.1 AC003092.1 AC003101.2 AC003102.1 AC003991.1 AC004053.1 AC004063.1 AC004156.1 AC004233.2 AC004241.3 AC004471.1 AC004471.2 AC004477.2 AC004528.1 AC004542.1 AC004637.1 AC004771.2 AC004771.3 AC004771.4 AC004801.6 AC004803.1 AC004817.2 AC004817.3 AC004832.4 AC004877.1
AC004888.1 AC004895.1 AC004908.2 AC004917.1 AC004920.1 AC004943.3 AC005082.1 AC005089.1 AC005162.2 AC005197.1 AC005224.1 AC005225.1 AC005225.2 AC005229.4 AC005277.2 AC005288.1 AC005304.1 AC005329.2 AC005332.1 AC005332.4 AC005332.5 AC005342.1 AC005342.2 AC005381.1 AC005387.2
AC005479.2 AC005498.1 AC005519.1 AC005523.1 AC005540.1 AC005580.1 AC005597.1 AC005614.1 AC005625.1 AC005696.1 AC005703.4 AC005725.1 AC005726.1 AC005740.4 AC005746.1 AC005757.1 AC005759.1 AC005779.1 AC005779.2 AC005785.1 AC005786.2 AC005828.3 AC005837.4 AC005840.2 AC005871.1
AC005901.1 AC005920.1 AC005920.3 AC005920.4 AC005962.1 AC006017.1 AC006026.3 AC006042.1 AC006064.1 AC006065.3 AC006065.4 AC006115.1 AC006157.1 AC006159.2 AC006205.1 AC006213.2 AC006238.1 AC006296.2 AC006372.2 AC006441.3 AC006449.2 AC006449.6 AC006460.1 AC006483.2 AC006504.7
AC006581.1 AC006960.3 AC007100.1 AC007106.1 AC007216.2 AC007216.3 AC007223.1 AC007250.1 AC007285.2 AC007292.2 AC007336.2 AC007375.3 AC007384.1 AC007405.3 AC007463.1 AC007491.1 AC007493.2 AC007495.1 AC007496.1 AC007527.1 AC007556.1 AC007557.3 AC007601.2 AC007610.2 AC007637.1
AC007656.2 AC007663.3 AC007671.1 AC007686.3 AC007687.1 AC007731.3 AC007834.1 AC007881.2 AC007881.3 AC007923.1 AC007938.1 AC007948.1 AC007950.2 AC007991.3 AC008063.2 AC008073.1 AC008083.2 AC008115.1 AC008147.2 AC008280.3 AC008403.3 AC008406.2 AC008406.3 AC008415.1 AC008438.2
AC008443.4 AC008494.3 AC008507.2 AC008537.4 AC008543.4 AC008567.2 AC008569.1 AC008572.1 AC008581.1 AC008652.1 AC008655.2 AC008667.3 AC008667.4 AC008686.1 AC008705.2 AC008731.1 AC008734.2 AC008735.2 AC008738.1 AC008738.5 AC008738.7 AC008750.4 AC008750.5 AC008761.1 AC008763.1
AC008764.3 AC008764.6 AC008805.2 AC008869.1 AC008875.1 AC008894.1 AC008897.2 AC009063.1 AC009065.6 AC009086.2 AC009087.1 AC009088.1 AC009088.2 AC009093.4 AC009102.2 AC009118.2 AC009119.2 AC009120.2 AC009120.5 AC009126.1 AC009127.1 AC009133.2 AC009133.4 AC009154.2 AC009163.4
AC009163.7 AC009309.1 AC009403.2 AC009464.1 AC009487.1 AC009487.3 AC009509.2 AC009511.2 AC009522.1 AC009560.1 AC009630.2 AC009652.1 AC009779.5 AC009803.2 AC009812.1 AC009831.1 AC009852.1 AC009902.3 AC009950.1 AC009961.1 AC010082.1 AC010105.1 AC010132.4 AC010181.2 AC010198.1
AC010201.1 AC010205.1 AC010271.2 AC010300.1 AC010319.3 AC010320.1 AC010325.2 AC010327.5 AC010333.3 AC010335.1 AC010336.1 AC010336.2 AC010336.3 AC010336.6 AC010424.3 AC010463.2 AC010504.1 AC010511.1 AC010525.1 AC010542.2 AC010551.3 AC010618.2 AC010632.1 AC010654.1 AC010735.2
AC010745.3 AC010745.4 AC010761.2 AC010761.4 AC010761.6 AC010768.2 AC010834.1 AC010913.1 AC010974.1 AC010976.1 AC010980.1 AC010997.2 AC010997.5 AC011005.4 AC011330.2 AC011352.1 AC011352.3 AC011374.1 AC011396.3 AC011445.2 AC011450.1 AC011455.1 AC011462.2 AC011462.4 AC011465.1
AC011466.1 AC011468.3 AC011468.5 AC011472.3 AC011473.2 AC011474.2 AC011477.2 AC011479.3 AC011481.1 AC011484.1 AC011495.3 AC011498.1 AC011498.2 AC011498.6 AC011509.2 AC011511.3 AC011518.1 AC011524.1 AC011586.1 AC011611.2 AC011676.1 AC011747.2 AC011815.1 AC011816.2 AC011824.1
AC011840.3 AC011840.4 AC011901.1 AC011939.2 AC012103.1 AC012181.2 AC012184.1 AC012291.2 AC012306.2 AC012307.1 AC012313.5 AC012313.9 AC012358.3 AC012368.1 AC012417.1 AC012435.3 AC012456.1 AC012456.2 AC012467.1 AC012467.2 AC012485.1 AC012501.2 AC012508.2 AC012510.1 AC012513.1
AC012564.1 AC012615.1 AC012615.4 AC012640.3 AC013394.1 AC013403.2 AC013549.4 AC013553.3 AC013565.3 AC013640.1 AC013644.1 AC013714.1 AC015468.3 AC015540.1 AC015563.1 AC015563.2 AC015631.1 AC015660.3 AC015712.1 AC015712.4 AC015712.7 AC015726.1 AC015795.1 AC015802.1 AC015802.4
AC015813.4 AC015849.2 AC015871.4 AC015908.4 AC015909.3 AC015911.3 AC015912.3 AC016027.1 AC016396.1 AC016405.1 AC016405.2 AC016556.1 AC016586.1 AC016700.3 AC016738.1 AC016746.1 AC016751.1 AC016773.1 AC016831.1 AC016831.6 AC016876.3 AC016957.2 AC017015.2 AC017076.1 AC017083.1
AC017100.1 AC017104.1 AC017104.3 AC018442.2 AC018450.1 AC018521.3 AC018521.7 AC018541.1 AC018553.2 AC018616.1 AC018653.1 AC018653.3 AC018695.4 AC018761.1 AC018761.3 AC018926.2 AC019254.1 AC019294.3 AC019349.1 AC020558.1 AC020658.5 AC020661.4 AC020743.2 AC020765.2 AC020909.3
AC020910.5 AC020913.3 AC020922.4 AC020931.1 AC020934.2 AC020978.4 AC020978.7 AC021016.3 AC021237.1 AC021422.1 AC021491.1 AC021491.3 AC021594.1 AC021594.2 AC021713.1 AC021739.5 AC021818.1 AC022001.3 AC022007.1 AC022039.1 AC022098.2 AC022098.4 AC022146.2 AC022148.1 AC022154.1
AC022164.1 AC022167.2 AC022182.1 AC022182.2 AC022364.1 AC022382.1 AC022392.1 AC022395.1 AC022400.4 AC022447.3 AC022447.5 AC022469.2 AC022706.1 AC022726.1 AC022778.1 AC022784.2 AC022784.3 AC022784.6 AC022858.1 AC022893.2 AC022915.3 AC022916.1 AC022929.1 AC023347.1 AC023389.1
AC023511.1 AC023762.1 AC023790.2 AC023813.4 AC023824.1 AC023830.3 AC024267.6 AC024361.3 AC024451.4 AC024575.1 AC024614.2 AC024619.1 AC025048.1 AC025154.1 AC025257.1 AC025278.1 AC025287.2 AC025287.3 AC025430.1 AC025437.3 AC025437.4 AC025465.4 AC025566.1 AC025575.1 AC025580.3
AC025752.1 AC025766.1 AC025857.2 AC025871.2 AC026191.1 AC026202.2 AC026202.3 AC026333.3 AC026353.1 AC026368.1 AC026401.1 AC026470.2 AC026471.1 AC026471.5 AC026691.1 AC026740.1 AC026803.2 AC026979.3 AC026992.1 AC027018.1 AC027045.2 AC027117.1 AC027277.2 AC027279.2 AC027287.2
AC027307.1 AC027335.1 AC027373.1 AC027419.2 AC027514.2 AC027644.3 AC027682.4 AC027702.1 AC027804.1 AC034102.3 AC034102.6 AC034213.1 AC034236.3 AC034238.3 AC034245.1 AC035139.1 AC036214.2 AC040904.1 AC040914.1 AC040936.1 AC044798.1 AC044849.1 AC048341.2 AC048344.4 AC051619.4
AC051619.6 AC053503.5 AC055717.2 AC060766.4 AC060809.1 AC061975.7 AC062015.1 AC062032.1 AC063976.1 AC063977.6 AC064801.1 AC064802.1 AC064807.3 AC064836.3 AC067930.1 AC067930.3 AC067945.2 AC068025.1 AC068112.1 AC068189.1 AC068205.2 AC068234.3 AC068389.1 AC068418.1 AC068580.1
AC068594.1 AC068672.1 AC068672.3 AC068675.1 AC068724.1 AC068790.3 AC068790.4 AC068790.5 AC068831.6 AC068898.1 AC069148.1 AC069185.1 AC069209.1 AC069213.1 AC069503.3 AC069542.2 AC073046.1 AC073257.2 AC073263.2 AC073283.1 AC073316.1 AC073333.1 AC073342.2 AC073525.1 AC073626.1
AC073842.1 AC073842.2 AC073896.4 AC073957.1 AC073987.1 AC074032.1 AC074050.2 AC074050.3 AC074286.1 AC074327.1 AC076968.1 AC078776.1 AC078802.1 AC078846.1 AC078889.1 AC078909.1 AC079031.1 AC079203.2 AC079305.1 AC079305.3 AC079313.2 AC079322.1 AC079354.2 AC079385.2 AC079447.1
AC079598.1 AC079610.1 AC079790.1 AC079799.1 AC079801.1 AC080013.5 AC082651.4 AC083806.3 AC083843.2 AC084018.1 AC084018.2 AC084030.1 AC084036.1 AC084082.1 AC084125.1 AC084262.1 AC084346.1 AC084398.2 AC084706.1 AC084781.2 AC084864.1 AC084871.1 AC087190.1 AC087190.2 AC087239.1
AC087260.1 AC087277.2 AC087289.2 AC087289.5 AC087362.1 AC087388.1 AC087393.2 AC087439.1 AC087518.1 AC087623.2 AC087664.1 AC087752.3 AC087854.1 AC090115.1 AC090246.1 AC090260.1 AC090286.1 AC090360.1 AC090457.1 AC090506.1 AC090527.3 AC090559.2 AC090607.5 AC090617.1 AC090630.1
AC090826.2 AC090844.2 AC090907.1 AC090912.1 AC090948.2 AC090983.1 AC090993.1 AC091059.1 AC091133.3 AC091153.2 AC091212.1 AC091271.1 AC091544.5 AC091564.3 AC091588.1 AC091932.1 AC091965.1 AC092068.1 AC092069.1 AC092070.4 AC092117.1 AC092118.2 AC092125.1 AC092140.1 AC092162.2
AC092296.4 AC092332.1 AC092336.1 AC092422.1 AC092436.3 AC092468.1 AC092484.1 AC092590.1 AC092611.2 AC092620.2 AC092720.1 AC092725.1 AC092802.2 AC092807.3 AC092810.3 AC092920.1 AC092944.1 AC092958.2 AC093010.3 AC093083.1 AC093117.1 AC093152.1 AC093227.1 AC093248.1 AC093249.2
AC093424.1 AC093503.1 AC093503.2 AC093512.1 AC093520.1 AC093523.1 AC093534.2 AC093591.2 AC093607.1 AC093620.1 AC093642.1 AC093734.1 AC093766.1 AC093904.1 AC093904.4 AC093915.1 AC095057.2 AC096536.2 AC096577.1 AC096588.1 AC096639.1 AC096677.2 AC096920.1 AC096992.2 AC097359.3
AC097461.1 AC097724.1 AC098479.1 AC098828.2 AC098850.2 AC098934.4 AC099063.1 AC099343.2 AC099508.1 AC099509.2 AC099524.1 AC099541.1 AC099684.3 AC099811.4 AC099811.5 AC100774.1 AC100778.3 AC100791.2 AC100797.1 AC100807.2 AC100830.2 AC100835.1 AC100843.1 AC100861.2 AC100871.2
AC103591.3 AC103724.3 AC103764.1 AC103855.3 AC103876.1 AC103925.1 AC103993.1 AC104123.1 AC104129.1 AC104170.2 AC104187.1 AC104211.3 AC104411.1 AC104472.1 AC104521.1 AC104532.2 AC104534.1 AC104564.3 AC104564.5 AC104662.2 AC104695.3 AC104794.3 AC104964.4 AC105020.6 AC105031.2
AC105105.3 AC105137.2 AC105150.1 AC105275.2 AC105339.3 AC105415.1 AC105460.1 AC105935.2 AC106028.2 AC106052.1 AC106739.1 AC106745.1 AC106795.3 AC106799.1 AC106820.4 AC106858.1 AC106874.1 AC106875.2 AC107029.2 AC107074.1 AC107079.1 AC107294.1 AC107294.3 AC107980.1 AC108002.1
AC108097.1 AC108102.1 AC108449.2 AC108449.3 AC108681.1 AC108693.2 AC108868.2 AC109460.4 AC109462.2 AC110058.1 AC110285.5 AC110285.6 AC110760.1 AC110769.2 AC111182.1 AC112198.3 AC112219.2 AC112220.2 AC112236.2 AC112242.1 AC112484.1 AC112693.1 AC112721.2 AC112907.3 AC113143.1
AC113189.1 AC113194.1 AC113331.1 AC113346.1 AC114271.1 AC114489.1 AC114763.2 AC114956.1 AC114956.3 AC115618.1 AC115622.1 AC116036.2 AC116348.1 AC117394.2 AC117460.1 AC117473.1 AC118344.1 AC118553.1 AC118755.2 AC119396.1 AC119403.1 AC119424.1 AC120024.1 AC120498.9 AC121338.2
AC122719.2 AC123595.2 AC123912.2 AC124057.1 AC124067.1 AC124067.2 AC124283.1 AC124784.1 AC124798.1 AC125421.1 AC125494.1 AC125603.3 AC125613.1 AC126118.1 AC126177.3 AC126323.5 AC126696.1 AC126773.6 AC127002.2 AC127024.2 AC127024.5 AC127459.1 AC127496.2 AC127496.3 AC127496.4
AC127521.1 AC127522.1 AC128687.2 AC128709.1 AC129507.3 AC130371.1 AC130371.2 AC130415.1 AC130456.1 AC130456.4 AC131235.3 AC131238.1 AC131649.1 AC132807.1 AC132872.1 AC133528.1 AC133550.3 AC133552.5 AC134043.2 AC134349.1 AC134682.1 AC134772.1 AC135048.3 AC135050.5 AC135178.4
AC135782.3 AC136475.5 AC136475.7 AC136628.1 AC137579.2 AC137590.2 AC137630.3 AC137834.2 AC137894.1 AC138028.3 AC138058.1 AC138123.1 AC138207.1 AC138207.4 AC138466.1 AC138646.1 AC138956.2 AC139149.1 AC139491.3 AC139530.1 AC139718.2 AC139887.1 AC142472.1 AC144521.1 AC145124.1
AC145207.1 AC145207.2 AC145207.7 AC145285.3 AC209154.1 AC211476.2 AC233992.1 AC233992.3 AC242426.2 AC242426.3 AC242988.1 AC243547.2 AC243585.1 AC243585.2 AC243960.1 AC243960.3 AC243961.1 AC243967.3 AC244035.2 AC244100.2 AC244502.3 AC244517.11 AC244517.4 AC245014.1 AC245014.3
AC245052.1 AC245100.1 AC245164.1 AC245884.1 AC245884.8 AC253536.3 AC253536.6 AC254562.3 AC254629.1 AC254633.1 ACAA1 ACAA2 ACACA ACACB ACAD10 ACAD11 ACAD8 ACAD9 ACADL ACADM ACADS ACADSB ACADVL ACAP1 ACAP2
ACAP3 ACAT1 ACAT2 ACBD3 ACBD4 ACBD5 ACBD7 ACCS ACCSL ACD ACE ACE3P ACER1 ACIN1 ACKR1 ACKR2 ACLY ACO2 ACOD1 ACOT11 ACOT13 ACOT7 ACOT8 ACOX1 ACOX2
ACOX3 ACOXL ACOXL-AS1 ACP2 ACP3 ACP5 ACP6 ACR ACRBP ACRV1 ACSBG1 ACSBG2 ACSF2 ACSF3 ACSL1 ACSL3 ACSL4 ACSL5 ACSL6 ACSM1 ACSM2B ACSM3 ACSS2 ACSS3 ACTA2
ACTB ACTBP14 ACTG1 ACTG1P21 ACTG1P25 ACTL6B ACTL8 ACTL9 ACTMAP ACTN1 ACTN3 ACTN4 ACTR10 ACTR1A ACTR1B ACTR2 ACTR3 ACTR3C ACTR6 ACTR8 ACTRT3 ACVR1 ACVR1B ACVR2A ACVR2B
ACVR2B-AS1 ACVRL1 ACY1 ACYP1 ACYP2 AD000671.3 ADA ADA2 ADAD1P2 ADAD2 ADAM10 ADAM12 ADAM15 ADAM17 ADAM18 ADAM19 ADAM22 ADAM28 ADAM8 ADAM9 ADAMTS10 ADAMTS12 ADAMTS17 ADAMTS6 ADAMTS7P3
ADAMTS7P4 ADAMTS9-AS1 ADAMTS9-AS2 ADAMTSL1 ADAMTSL3 ADAMTSL4 ADAMTSL5 ADAP1 ADAP2 ADAR ADARB1 ADAT1 ADAT2 ADAT3 ADCK2 ADCK5 ADCY2 ADCY3 ADCY4 ADCY5 ADCY6-DT ADCY7 ADCY9 ADCYAP1 ADCYAP1R1
ADD1 ADD2 ADD3 ADD3-AS1 ADGB ADGB-DT ADGRA1 ADGRA2 ADGRB2 ADGRB3 ADGRD1 ADGRE2 ADGRE3 ADGRE5 ADGRF1 ADGRF3 ADGRG1 ADGRG3 ADGRG5 ADGRG6 ADGRG7 ADGRL1 ADGRL1-AS1 ADGRL2 ADGRL3
ADGRV1 ADH1C ADH4 ADH5 ADH5P3 ADH5P5 ADH7 ADHFE1 ADIG ADIPOR1 ADIPOR2 ADISSP ADK ADM ADNP ADO ADORA1 ADORA2A ADORA2B ADPGK ADPGK-AS1 ADPRHL1 ADPRM ADPRS ADRA1D
ADRA2C ADRB1 ADRM1 ADSL ADSS1 ADSS2 ADTRP AEBP1 AEBP2 AF106564.1 AF111167.1 AF111169.1 AF129075.2 AF129408.1 AF131215.6 AF181450.1 AF213884.3 AF230666.1 AF241728.1 AF279873.3 AFAP1L1 AFDN AFF1 AFF3 AFF4
AFF4-DT AFG1L AFG2A AFG2B AFG3L1P AFG3L2 AFMID AFP AFTPH AGA AGAP1 AGAP2 AGAP3 AGBL2 AGBL3 AGBL4-IT1 AGBL5 AGBL5-AS1 AGER AGFG1 AGFG2 AGGF1 AGGF1P4 AGK AGK-DT
AGL AGMAT AGO1 AGO3 AGO4 AGPAT1 AGPAT2 AGPAT3 AGPAT4 AGPAT5 AGPS AGPS-DT AGR2 AGRN AGTPBP1 AGTRAP AGXT AHCY AHCYL1 AHCYL2 AHDC1 AHI1 AHI1-DT AHNAK AHNAK2
AHR AHRR AHSA1 AHSA2P AICDA AIDA AIF1 AIF1L AIFM1 AIFM2 AIG1 AIM2 AIMP1 AIMP1P1 AIMP2 AIPL1 AIRIM AJ006995.1 AJ009632.2 AJM1 AJUBA AK2 AK3 AK4 AK5
AK6 AK7 AK8 AK9 AKAP1 AKAP1-DT AKAP10 AKAP11 AKAP13 AKAP14 AKAP17A AKAP19 AKAP2 AKAP3 AKAP7 AKAP8 AKAP8L AKAP9 AKIRIN1 AKIRIN2 AKNA AKR1A1 AKR1B1 AKR1B15 AKR1C1
AKR1C3 AKR1C7P AKR1D1 AKR7A2 AKT1 AKT1S1 AKT2 AKT3 AKTIP AL008635.1 AL008718.2 AL008719.1 AL008723.1 AL008729.2 AL009181.1 AL020994.1 AL020996.1 AL020997.2 AL021368.3 AL021878.2 AL021937.4 AL022157.1 AL022311.1 AL022313.2 AL022313.4
AL022329.3 AL022341.2 AL023284.4 AL023803.3 AL023806.1 AL023881.1 AL024474.2 AL031123.2 AL031432.3 AL031595.3 AL031600.2 AL031600.3 AL031665.2 AL031674.1 AL031710.2 AL031717.1 AL031848.2 AL033379.1 AL034428.1 AL034548.1 AL035250.2 AL035404.2 AL035420.3 AL035427.1 AL035691.1
AL049597.2 AL049629.1 AL049780.2 AL049796.1 AL049833.2 AL049836.2 AL050344.1 AL050403.2 AL078612.1 AL080251.1 AL080276.2 AL109614.1 AL109811.4 AL109945.1 AL109976.1 AL110115.2 AL117328.2 AL117332.1 AL117335.1 AL117378.2 AL118522.1 AL118558.3 AL121672.1 AL121672.3 AL121748.1
AL121761.1 AL121845.4 AL121890.5 AL121892.1 AL121906.1 AL121944.1 AL121985.1 AL121992.3 AL122125.1 AL132655.3 AL132711.1 AL132801.1 AL132857.1 AL133268.3 AL133297.1 AL133342.1 AL133343.1 AL133368.2 AL133372.3 AL133396.2 AL133467.4 AL133551.1 AL135818.1 AL135818.2 AL135905.1
AL135908.1 AL135923.1 AL135960.1 AL136141.1 AL136234.1 AL136301.1 AL136361.1 AL136531.1 AL136982.7 AL137009.1 AL137026.1 AL137060.3 AL137224.1 AL137779.1 AL137798.1 AL137802.2 AL137856.1 AL138686.1 AL138762.1 AL138831.1 AL138831.2 AL138895.1 AL138899.1 AL138918.1 AL138921.2
AL138966.2 AL139035.1 AL139099.2 AL139099.4 AL139241.1 AL139286.2 AL139287.1 AL139384.2 AL139807.1 AL157392.3 AL157394.1 AL157400.5 AL157414.1 AL157762.1 AL157786.1 AL157813.1 AL157832.2 AL157834.1 AL157871.6 AL157888.1 AL157938.2 AL158055.1 AL158071.4 AL158151.3 AL158152.2
AL158817.1 AL158832.1 AL158847.1 AL159153.1 AL160004.1 AL160006.1 AL160291.1 AL160313.1 AL160408.2 AL161668.1 AL161668.4 AL161716.1 AL161725.2 AL161729.1 AL161729.2 AL161756.1 AL161772.1 AL161785.2 AL161793.1 AL161937.1 AL162231.2 AL162258.2 AL162311.3 AL162390.1 AL162391.1
AL162394.1 AL162400.1 AL162400.2 AL162408.1 AL162431.1 AL162497.1 AL162724.1 AL162726.1 AL163974.1 AL353150.1 AL353600.1 AL353651.2 AL353708.1 AL353708.3 AL353732.1 AL353771.1 AL353801.3 AL353803.2 AL353803.4 AL353813.1 AL354674.1 AL354811.1 AL354821.1 AL354824.1 AL354919.2
AL354994.1 AL355001.2 AL355075.3 AL355303.1 AL355306.2 AL355312.2 AL355483.1 AL355490.2 AL355581.1 AL355607.1 AL356017.1 AL356019.1 AL356133.2 AL356361.2 AL356364.1 AL356414.1 AL356441.1 AL356481.2 AL356488.2 AL356489.2 AL357033.1 AL357054.3 AL357054.4 AL357078.1 AL357314.1
AL357874.2 AL357936.1 AL358472.4 AL358613.2 AL358781.1 AL358790.1 AL358933.1 AL359081.1 AL359091.4 AL359258.2 AL359317.1 AL359397.1 AL359397.2 AL359636.1 AL359710.1 AL359711.2 AL359752.1 AL359764.1 AL359881.2 AL359921.2 AL359979.1 AL360012.1 AL360091.1 AL360182.2 AL360268.1
AL360268.2 AL360295.1 AL365181.1 AL365181.3 AL365205.3 AL390037.1 AL390066.1 AL390195.1 AL390774.2 AL390816.1 AL390860.1 AL391069.3 AL391097.2 AL391262.1 AL391704.1 AL391869.1 AL392023.2 AL392046.1 AL392083.1 AL392086.1 AL392172.1 AL442067.2 AL442128.2 AL445193.2 AL445222.1
AL445237.1 AL445248.1 AL445423.1 AL445430.2 AL445490.1 AL445645.1 AL449266.1 AL449423.1 AL450267.1 AL450344.3 AL450345.1 AL450468.1 AL450992.1 AL451064.1 AL451081.1 AL451085.1 AL451164.1 AL512288.1 AL512303.1 AL512380.1 AL512380.2 AL512598.1 AL512604.3 AL512625.2 AL513164.1
AL513211.1 AL513314.1 AL513324.1 AL513327.3 AL513523.3 AL583722.2 AL583810.1 AL589843.1 AL590302.1 AL590440.1 AL590666.1 AL590666.3 AL590787.1 AL591222.1 AL591721.1 AL591845.1 AL592071.1 AL592078.1 AL592161.1 AL592166.1 AL592295.4 AL592424.1 AL596202.1 AL603756.1 AL603840.1
AL606760.2 AL627171.1 AL645608.1 AL645608.5 AL645608.8 AL645924.1 AL645939.4 AL645941.3 AL662844.4 AL669970.2 AL671710.1 AL672277.1 AL683813.1 AL691403.2 AL691432.2 AL691482.3 AL731563.3 AL731566.3 AL731571.1 AL731577.1 AL731577.2 AL732292.2 AL732314.6 AL807752.5 AL928654.2
AL928921.1 ALAD ALAS1 ALCAM ALDH16A1 ALDH18A1 ALDH1A2 ALDH1A3-AS1 ALDH1L1 ALDH1L1-AS2 ALDH2 ALDH3A1 ALDH3A2 ALDH3B1 ALDH4A1 ALDH5A1 ALDH7A1 ALDH9A1 ALDOA ALDOC ALG1 ALG10 ALG10B ALG11 ALG12
ALG13 ALG14 ALG1L2 ALG2 ALG3 ALG5 ALG8 ALG9 ALK ALKBH1 ALKBH2 ALKBH3 ALKBH4 ALKBH5 ALKBH6 ALKBH7 ALKBH8 ALMS1 ALMS1P1 ALOX12B ALOX15 ALOX5 ALOX5AP ALOXE3 ALPG
ALPK1 ALPK2 ALPL ALPP ALS2 ALS2CL ALYREF AMACR AMANZI AMBP AMBRA1 AMD1 AMDHD2 AMER1 AMFR AMH AMHR2 AMIGO2 AMIGO3 AMMECR1 AMMECR1L AMN AMN1 AMN1-AS1 AMOTL1
AMOTL2 AMPD2 AMPD3 AMPH AMY2B AMZ2 AMZ2P1 ANAPC1 ANAPC10 ANAPC11 ANAPC13 ANAPC15 ANAPC2 ANAPC5 ANAPC7 ANG ANGEL1 ANGEL2 ANGPT1 ANGPTL4 ANGPTL6 ANGPTL8 ANK1 ANK3 ANKAR
ANKDD1A ANKDD1B ANKFN1 ANKFY1 ANKH ANKHD1 ANKHD1-DT ANKHD1-EIF4EBP3 ANKIB1 ANKK1 ANKLE1 ANKLE2 ANKMY1 ANKMY2 ANKRD1 ANKRD10 ANKRD11 ANKRD11-AS2 ANKRD11P1 ANKRD12 ANKRD13A ANKRD13B ANKRD13C ANKRD13C-DT ANKRD13D
ANKRD16 ANKRD17 ANKRD17-DT ANKRD18B ANKRD2 ANKRD20A5P ANKRD23 ANKRD24 ANKRD26 ANKRD26P3 ANKRD27 ANKRD28 ANKRD29 ANKRD30A ANKRD31 ANKRD33 ANKRD33B ANKRD34A ANKRD34B ANKRD36 ANKRD36C ANKRD37 ANKRD39 ANKRD40 ANKRD42
ANKRD42-DT ANKRD44 ANKRD46 ANKRD49 ANKRD49P2 ANKRD50 ANKRD52 ANKRD53 ANKRD54 ANKRD55 ANKRD55-AS1 ANKRD6 ANKRD63 ANKRD65 ANKRD66 ANKRD9 ANKS1A ANKS1B ANKS3 ANKS4B ANKS6 ANKUB1 ANKZF1 ANLN ANO10
ANO2 ANO4 ANO6 ANO8 ANP32B ANP32E ANPEP ANTKMT ANTXR2 ANTXRL ANXA1 ANXA11 ANXA13 ANXA2 ANXA2R ANXA2R-AS1 ANXA3 ANXA4 ANXA5 ANXA6 ANXA7 AOAH AOAH-IT1 AOC4P AOPEP
AOX1 AOX2P AP000240.1 AP000345.2 AP000350.5 AP000474.1 AP000487.2 AP000547.3 AP000640.1 AP000692.2 AP000757.2 AP000769.2 AP000777.2 AP000781.1 AP000786.1 AP000808.1 AP000873.4 AP000879.2 AP000894.4 AP000936.1 AP000944.1 AP000959.1 AP000997.3 AP001043.1 AP001046.1
AP001062.2 AP001094.1 AP001107.2 AP001107.3 AP001107.5 AP001160.2 AP001160.3 AP001178.1 AP001180.4 AP001189.4 AP001189.5 AP001267.1 AP001267.2 AP001267.4 AP001269.4 AP001271.1 AP001363.2 AP001412.1 AP001437.1 AP001453.2 AP001496.1 AP001505.1 AP001599.1 AP001619.1 AP001625.1
AP001626.1 AP001893.3 AP001972.1 AP002383.2 AP002433.1 AP002478.2 AP002505.1 AP002518.2 AP002761.2 AP002761.4 AP002807.1 AP002856.3 AP002892.2 AP003059.1 AP003064.2 AP003068.1 AP003068.3 AP003086.2 AP003115.1 AP003119.1 AP003128.1 AP003170.4 AP003174.1 AP003174.2 AP003355.2
AP003400.1 AP003419.2 AP003419.3 AP003471.1 AP003498.1 AP003550.1 AP003555.2 AP003680.1 AP003717.1 AP003785.1 AP004550.1 AP004609.1 AP004609.3 AP005131.1 AP005131.7 AP005136.3 AP005210.1 AP005264.4 AP005329.3 AP005899.1 AP006545.1 AP006547.1 AP006623.1 AP1AR AP1B1
AP1B1P2 AP1G1 AP1G2 AP1M1 AP1S3 AP2A1 AP2A2 AP2B1 AP2M1 AP2S1 AP3B1 AP3D1 AP3M1 AP3M2 AP3S1 AP3S2 AP4B1 AP4E1 AP4M1 AP4S1 AP5M1 AP5S1 AP5Z1 APAF1 APBA1
APBA2 APBA3 APBB1 APBB1IP APBB2 APBB3 APC APC2 APCDD1 APEH APELA APEX1 APH1A APH1B API5 APIP APLF APLN APLP1 APLP2 APOBEC3B APOBEC3C APOBEC3D APOBEC3G APOBR
APOC1 APOC1P1 APOC2 APOF APOL2 APOL4 APOL6 APOLD1 APOM APOO APOOL APP APP-DT APPBP2 APPL1 APPL2 APRT APTR APTX AQP1 AQP10 AQP11 AQP6 AQP8 AQR
AR ARAF ARAP1 ARAP1-AS2 ARAP2 ARAP2-AS1 ARAP3 ARB2A ARC ARCN1 AREG AREL1 ARF1 ARF3 ARF4 ARF5 ARF6 ARFGAP2 ARFGAP3 ARFGEF1-DT ARFGEF2 ARFIP1 ARFIP2 ARFRP1 ARG1
ARG2 ARGFX ARGLU1 ARHGAP1 ARHGAP11B-DT ARHGAP12 ARHGAP15 ARHGAP17 ARHGAP18 ARHGAP19 ARHGAP21 ARHGAP22 ARHGAP24 ARHGAP25 ARHGAP26 ARHGAP27 ARHGAP28 ARHGAP30 ARHGAP31 ARHGAP31-AS1 ARHGAP32 ARHGAP33 ARHGAP35 ARHGAP4 ARHGAP40
ARHGAP42 ARHGAP44 ARHGAP45 ARHGAP5 ARHGAP8 ARHGAP9 ARHGDIA ARHGDIB ARHGEF1 ARHGEF10 ARHGEF10L ARHGEF11 ARHGEF12 ARHGEF15 ARHGEF16 ARHGEF17 ARHGEF18 ARHGEF19 ARHGEF2 ARHGEF2-AS1 ARHGEF2-AS2 ARHGEF25 ARHGEF26-AS1 ARHGEF3 ARHGEF33
ARHGEF37 ARHGEF39 ARHGEF4 ARHGEF40 ARHGEF6 ARHGEF7 ARHGEF9 ARID1A ARID1B ARID2 ARID3A ARID3B ARID4B ARID5A ARID5B ARIH1 ARIH2 ARK2N ARL1 ARL11 ARL13B ARL14EP ARL15 ARL16 ARL2
ARL2-SNX15 ARL2BP ARL2BPP10 ARL3 ARL4A ARL4C ARL5A ARL5B ARL5C ARL6 ARL6IP1 ARL6IP4 ARL6IP5 ARL6IP6 ARL8A ARL8B ARLNC1 ARMC1 ARMC10 ARMC12 ARMC5 ARMC6 ARMC7 ARMC8 ARMC8P1
ARMC9 ARMCX2 ARMCX5 ARMCX5-GPRASP2 ARMCX6 ARMH1 ARMH3 ARMS2 ARNT ARNT2 ARPC1A ARPC1B ARPC2 ARPC3 ARPC4 ARPC4-TTLL3 ARPC5 ARPC5L ARPP19 ARPP21 ARRB1 ARRB2 ARRDC1 ARRDC1-AS1 ARRDC2
ARRDC3 ARRDC3-AS1 ARRDC4 ARSA ARSB ARSG ARSI ARSK ART1 ART4 ART5 ARTN ARV1 ARVCF AS3MT ASAH1 ASAP1 ASAP2 ASAP3 ASB1 ASB13 ASB14 ASB15-AS1 ASB16-AS1 ASB18
ASB2 ASB5 ASB6 ASB7 ASB8 ASCC1 ASCC2 ASF1A ASF1B ASGR1 ASGR2 ASH1L ASH2L ASIC1 ASIC2 ASIC3 ASIC4 ASL ASNS ASNSD1 ASPDH ASPG ASPH ASPHD1 ASPHD2
ASPM ASPNAT ASPSCR1 ASRGL1 ASS1 ASS1P9 ASTILCS ASTL ASTN2 ASXL1 ASXL2 ATAD1 ATAD2 ATAD2B ATAD3A ATAD3B ATAD5 ATAT1 ATCAY ATE1 ATF1 ATF2 ATF3 ATF4 ATF5
ATF6 ATF6-DT ATF6B ATF7 ATF7-NPFF ATF7IP ATF7IP2 ATG10 ATG101 ATG12 ATG13 ATG14 ATG16L1 ATG16L2 ATG2A ATG2B ATG3 ATG4A ATG4B ATG4C ATG4D ATG5 ATG7 ATG9A ATG9B
ATIC ATL1 ATL2 ATL3 ATM ATMIN ATN1 ATOH1 ATOH8 ATOSA ATOSB ATOX1 ATP10A ATP10D ATP11A ATP11B ATP13A1 ATP13A2 ATP13A3 ATP13A4 ATP1A1 ATP1A1-AS1 ATP1A2 ATP1A3 ATP1B2
ATP1B3 ATP23 ATP2A1 ATP2A2 ATP2A3 ATP2B1 ATP2B1-AS1 ATP2B2 ATP2B4 ATP2C1 ATP2C2 ATP4B ATP5F1A ATP5F1B ATP5F1C ATP5F1D ATP5F1E ATP5IF1 ATP5MC1 ATP5MC2 ATP5MC3 ATP5ME ATP5MF ATP5MF-PTCD1 ATP5MG
ATP5MJ ATP5MK ATP5PB ATP5PD ATP5PF ATP5PFP2 ATP5PO ATP6AP1 ATP6AP2 ATP6V0A1 ATP6V0A2 ATP6V0B ATP6V0C ATP6V0D1 ATP6V0D1-DT ATP6V0D2 ATP6V0E1 ATP6V0E2 ATP6V0E2-AS1 ATP6V1A ATP6V1B2 ATP6V1C1 ATP6V1C2 ATP6V1D ATP6V1E2
ATP6V1F ATP6V1FP1 ATP6V1FP2 ATP6V1G1 ATP6V1G2 ATP6V1G2-DDX39B ATP6V1H ATP7B ATP8A1 ATP8B1 ATP8B1-AS1 ATP8B2 ATP8B3 ATP8B4 ATP9A ATP9B ATPAF1 ATPAF2 ATPSCKMT ATR ATRAID ATRN ATRX ATXN1 ATXN10
ATXN1L ATXN2 ATXN2L ATXN7 ATXN7L1 ATXN7L3 ATXN7L3-AS1 ATXN7L3B AUH AUP1 AURKA AURKAIP1 AURKB AURKC AUTS2 AVEN AVIL AVL9 AVPI1 AVPR1A AVPR2 AXIN1 AXIN2 AXL AZGP1
AZGP1P1 AZI2 AZIN1 AZU1 B2M B3GALNT1 B3GALNT2 B3GALT1-AS1 B3GALT2 B3GALT4 B3GALT5-AS1 B3GALT6 B3GALT9 B3GAT1 B3GAT2 B3GAT3 B3GLCT B3GNT2 B3GNT3 B3GNT4 B3GNT6 B3GNT7 B4GALNT1 B4GALNT2 B4GALNT3
B4GALT1 B4GALT1-AS1 B4GALT2 B4GALT3 B4GALT4 B4GALT6 B4GALT7 B4GAT1 B4GAT1-DT B9D1 B9D2 BAALC BABAM1 BABAM2 BACC1 BACE2 BACH2 BAG1 BAG2 BAG3 BAG5 BAG6 BAHCC1 BAHD1 BAIAP2
BAIAP2-DT BAIAP3 BANCR BANF1 BANF2 BANK1 BANP BAP1 BARHL1 BARX2 BATF BATF2 BATF3 BAX BAZ1A BAZ1A-AS1 BAZ1B BAZ2A BAZ2B BAZ2B-AS1 BBC3 BBIP1 BBLN BBOF1 BBS1
BBS10 BBS12 BBS2 BBS4 BBS5 BBS7 BBS7-DT BBS9 BBX BCAM BCAN BCAR1 BCAR3 BCAS2 BCAS3 BCAS4 BCAT1 BCAT2 BCCIP BCDIN3D BCDIN3D-AS1 BCKDHA BCKDHB BCKDK BCL10
BCL11A BCL11B BCL2 BCL2A1 BCL2L1 BCL2L1-AS1 BCL2L11 BCL2L12 BCL2L13 BCL2L14 BCL2L2 BCL2L2-PABPN1 BCL3 BCL6 BCL6B BCL7A BCL7B BCL7C BCL9 BCL9L BCLAF1 BCOR BCR BCRP2 BCRP8
BCS1L BDH1 BDKRB1 BDNF BDNF-AS BDP1 BEAN1 BECN1 BEGAIN BEND6 BEST1 BEST2 BET1 BET1L BEX1 BEX3 BFAR BFSP2 BFSP2-AS1 BGN BHLHA15 BHLHE22-AS1 BHLHE40 BHLHE40-AS1 BHLHE41
BHMT BICD1 BICD2 BICDL1 BICRA BICRA-AS2 BICRAL BIN1 BIN2 BIN3 BIRC2 BIRC3 BIRC5 BIRC6 BISPR BKGD BLCAP BLK BLM BLMH BLOC1S1 BLOC1S2 BLOC1S3 BLOC1S5 BLOC1S5-TXNDC5
BLOC1S6 BLTP1 BLTP2 BLTP3A BLTP3B BLTP3B-DT BLVRA BLVRB BLZF1 BMAL1 BMAL2 BMERB1 BMF BMI1 BMP1 BMP2K BMP2K-DT BMP8B BMPR2 BMS1 BMS1P4 BMS1P4-AGAP5 BNIP1 BNIP2 BNIP3L
